Curated Gene Ontology annotations of one organism
Evidence codes: EXP inferred from experiment

extracellular region (cellular component, GO:0005576)
- B3A0L5 (Kappa-buthitoxin-Tt2b): located in, EXP PMID:22238341

Organism: Tityus trivittatus
